Proliferative Retinopathy
Homo sapiens, Harmonizome dataset DisGeNET Gene-Disease Associations

Link: https://www.disgenet.org/browser/0/1/0/C0339467
Set type: disease
Association: gene-disease associations curated from genetic association studies
Measurement: genetic association by data aggregation from genome-wide association and other genetic association studies

Genes (52):
ALB, ACE, REN, HLA-DOA, GJA1, BDNF, OR10A4, SERPINE1, AQP1, CCL5, ROBO1, ALDH2, VWF, CETP, ID2, NPR1, GYPB, TP53BP1, EPHB4, GYPE, HLA-A, VEGFA, ELP4, PAX6, JAM3,
GRB2, MTHFR, IGF1, CXCL12, FLNA, SEMA3E, ETS1, INS, RPSA, EPO, AGT, ADRB3, GCK, LPL, TSPAN12, LIPG, MMP10, ANGPTL4, GYPA, AGTR1, ADH1B, HNF1A, MIF, ANGPT2, VLDLR,
LRRC32, AKR1B1
